Compound: GSK1379716A
Species: Homo sapiens
Database: Probes & Drugs

Targets (14):
- PYGL (glycogen phosphorylase L): inhibitor; biochemical pActivity 5.74
- MAP2K1 (mitogen-activated protein kinase kinase 1): inhibitor; biochemical pActivity 5.76
- CAMK4 (calcium/calmodulin dependent protein kinase IV): inhibitor; biochemical pActivity 5.64
- MAP2K2 (mitogen-activated protein kinase kinase 2): inhibitor; biochemical pActivity 5.79
- MAPK9 (mitogen-activated protein kinase 9): inhibitor; biochemical pActivity 5.67
- AKT1 (AKT serine/threonine kinase 1): inhibitor; biochemical pActivity 5.75
- NQO1 (NAD(P)H quinone dehydrogenase 1): inhibitor; biochemical pActivity 5.88
- RIOK2 (RIO kinase 2): inhibitor; biochemical pActivity 5.7
- AKT3 (AKT serine/threonine kinase 3): inhibitor; biochemical pActivity 5.85
- CSNK1A1 (casein kinase 1 alpha 1): inhibitor; biochemical pActivity 5.73
- AKT2 (AKT serine/threonine kinase 2): inhibitor; biochemical pActivity 5.76
- SMC4 (structural maintenance of chromosomes 4): inhibitor; biochemical pActivity 5.67
- PIM2 (Pim-2 proto-oncogene, serine/threonine kinase): inhibitor; biochemical pActivity 5.82
- COQ8A (coenzyme Q8A): inhibitor; biochemical pActivity 5.94
